microRNA set: Appl2
Species: Mus musculus
Database: miEAA, miRTarBase mature

microRNAs (1):
- mmu-miR-17-5p
